Organism: Homo sapiens
Source: Harmonizome dataset GO Molecular Function Annotations
Set type: molecular function
Association: gene-molecular function associations from curated gene annotations
Measurement: association by literature curation

Genes (17):
JAK2, CRH, UCN, FYN, PTPN11, PTHLH, NPPA, UCN3, LEP, ADCYAP1, GNAO1, PSMC5, RUNDC3A, NPPC, GNAS, UCN2, PTH

Set: peptide hormone receptor binding
Interacting selectively and non-covalently with a receptor for peptide hormones. (Gene Ontology, GO_0051428)
Link: http://amigo.geneontology.org/amigo/term/GO:0051428
